# Vitreoretinochoroidopathy dominant

Organism: Homo sapiens
Source: Enrichr library Rare Diseases AutoRIF Gene Lists
Set type: genes associated with a disease
Resource: https://amp.pharm.mssm.edu/geneshot/

Genes (13):
- BEST1 (bestrophin 1)
- CA2 (carbonic anhydrase 2)
- CIC (capicua transcriptional repressor)
- NR2E3 (nuclear receptor subfamily 2 group E member 3)
- RPE65 (retinoid isomerohydrolase RPE65)
- KCNJ13 (potassium inwardly rectifying channel subfamily J member 13)
- RPE (ribulose-5-phosphate-3-epimerase)
- COL11A1 (collagen type XI alpha 1 chain)
- GFAP (glial fibrillary acidic protein)
- ERG (ETS transcription factor ERG)
- CAPN5 (calpain 5)
- COL2A1 (collagen type II alpha 1 chain)
- POLE (DNA polymerase epsilon, catalytic subunit)
